Organism: Nakaseomyces glabratus CBS 138
Source: Gene Ontology annotations
Aspect: cellular component
Evidence codes: IEA electronic annotation

Genes annotated directly (1):
- KAR3 (Kar3p): part of, IEA

GO term: minus-end kinesin complex
Any complex that includes a dimer of molecules from the kinesin superfamily and any associated proteins, and moves towards the minus end of a microtubule.
Identifier: GO:0005872
Parent terms: is a kinesin complex
